Organism: Homo sapiens
Source: Human Phenotype Ontology gene annotations

Genes with this phenotype in their diseases (3):
- FZD4 (frizzled class receptor 4): exudative vitreoretinopathy 1 (OMIM:133780, 4/12)
- LRP5 (LDL receptor related protein 5): exudative vitreoretinopathy 1 (OMIM:133780, 4/12)
- VCAN (versican): Wagner disease (ORPHA:898, occasional)

Phenotype: Ectopic fovea
An abnormal anatomic position of the fovea.
Identifier: HP:0025007
Parent terms: is a Abnormal foveal morphology
